Organism: Mus musculus
Source: miEAA, GO Annotations indirect mature

microRNAs (19):
mmu-miR-1192, mmu-miR-1195, mmu-miR-139-5p, mmu-miR-191-5p, mmu-miR-3082-5p, mmu-miR-3089-5p, mmu-miR-30e-5p, mmu-miR-324-3p, mmu-miR-343, mmu-miR-3473c, mmu-miR-466g, mmu-miR-495-3p, mmu-miR-5135, mmu-miR-665-3p, mmu-miR-694, mmu-miR-706, mmu-miR-707, mmu-miR-759, mmu-miR-804

microRNA set: preribosome, small subunit precursor (GO:0030688)
